Organism: Caenorhabditis elegans
Source: Alliance of Genome Resources curated wild-type expression

Genes expressed here (4):
- egl-18 (Putative transcription factor egl-18): (Nematoda Life Stage, in situ reporter) PMID:11532911
- elt-6 (Transcription factor elt-6): (Nematoda Life Stage, in situ reporter) PMID:11532911
- hlh-2 (Helix-loop-helix protein hlh-2): (Nematoda Life Stage, immunohistochemistry) PMID:9187144
- ten-1 (EGF-like domain-containing protein;Teneurin-1;Tox-GHH domain-containing protein): (Nematoda Life Stage, in situ reporter) PMID:15936327

Structure: ABplpppa
embryonic cell
Identifier: WBbt:0006423
Parent terms: is a embryonic cell
